Organism: Homo sapiens
Source: miEAA, NPInter mature

microRNAs (4):
- hsa-miR-423-5p
- hsa-miR-615-3p
- hsa-miR-7-2-3p
- hsa-miR-744-3p

microRNA set: NONHSAG048445
